# Baraitser-Winter syndrome 2

Organism: Drosophila melanogaster
Source: Alliance of Genome Resources disease annotations
Evidence codes: IEA electronic annotation

A Baraitser-Winter syndrome that has material basis in heterozygous mutation in the ACTG1 gene on chromosome 17q25.

Associated genes (6):
- Act42A (Actin 42A): implicated via orthology, IEA based on ACTG1 (Hsa)
- Act57B (Actin 57B): implicated via orthology, IEA based on ACTG1 (Hsa)
- Act5C (Actin 5C): implicated via orthology, IEA based on ACTG1 (Hsa)
- Act79B (Actin 79B): implicated via orthology, IEA based on ACTG1 (Hsa)
- Act87E (Actin 87E): implicated via orthology, IEA based on ACTG1 (Hsa)
- Act88F (Actin 88F): implicated via orthology, IEA based on ACTG1 (Hsa)

Identifier: DOID:0081113
Synonyms: BRWS2
Parent terms: is a autosomal dominant disease; is a Baraitser-Winter syndrome
